Organism: Mus musculus
Source: Gene Ontology annotations
Aspect: molecular function
Evidence codes: IBA biological aspect of ancestor; IEA electronic annotation; ISO sequence orthology; ISS sequence or structural similarity

Genes annotated directly (2):
- Dars2 (aspartyl-tRNA synthetase 2 (mitochondrial)): enables, IEA; ISS; IBA; ISO
- Dars1 (aspartyl-tRNA synthetase 1): enables, IEA; ISO (part of aspartyl-tRNA aminoacylation); ISS; IBA; 1 more

GO term: aspartate-tRNA ligase activity
Catalysis of the reaction: ATP + L-aspartate + tRNA(Asp) = AMP + diphosphate + L-aspartyl-tRNA(Asp).
Identifier: GO:0004815
Synonyms: aspartyl-tRNA synthetase activity
Parent terms: is a aminoacyl-tRNA ligase activity
